Gene set: PMC4276042 F1
Species: Homo sapiens
Database: Enrichr library PFOCR Pathways 2023
Study: PMC4276042
Set type: genes read from a pathway figure of a published paper
Resource: https://pfocr.wikipathways.org/

Genes (11):
- BAD (BCL2 associated agonist of cell death)
- BAX (BCL2 associated X, apoptosis regulator)
- GSK3B (glycogen synthase kinase 3 beta)
- MDM2 (MDM2 proto-oncogene)
- MMP9 (matrix metallopeptidase 9)
- PDK1 (pyruvate dehydrogenase kinase 1)
- PTEN (phosphatase and tensin homolog)
- RAC1 (Rac family small GTPase 1)
- RHEB (Ras homolog, mTORC1 binding)
- TSC1 (TSC complex subunit 1)
- TSC2 (TSC complex subunit 2)
